# Relative macrocephaly

Organism: Homo sapiens
Source: Human Phenotype Ontology gene annotations

A relatively mild degree of macrocephaly in which the head circumference is not above two standard deviations from the mean, but appears dysproportionately large when other factors such as body stature are taken into account.

Genes with this phenotype in their diseases (76):
- MARK2 (microtubule affinity regulating kinase 2): autosomal dominant intellectual developmental disorder 76 (OMIM:621285, 1/1)
- BRAF (B-Raf proto-oncogene, serine/threonine kinase): cardiofaciocutaneous syndrome 1 (OMIM:115150)
- NXN (nucleoredoxin): robinow syndrome, autosomal recessive 2 (OMIM:618529, 2/3)
- TRIP11 (thyroid hormone receptor interactor 11): Odontochondrodysplasia 1 (OMIM:184260)
- SON (SON DNA and RNA binding protein): ZTTK syndrome (OMIM:617140, 1/1); ZTTK syndrome (ORPHA:500150, occasional)
- APC2 (APC regulator of Wnt signaling pathway 2): intellectual developmental disorder, autosomal recessive 74 (OMIM:617169, 2/2)
- ITCH (itchy E3 ubiquitin protein ligase): syndromic multisystem autoimmune disease due to ITCH deficiency (OMIM:613385, 10/11); Syndromic multisystem autoimmune disease due to Itch deficiency (ORPHA:228426, very frequent)
- PLAG1 (PLAG1 zinc finger): Silver-Russell syndrome due to a point mutation (ORPHA:397590, very frequent)
- VPS35L (VPS35 endosomal protein sorting factor like): Ritscher-Schinzel syndrome 3 (OMIM:619135, 1/1)
- RIT1 (Ras like without CAAX 1): Noonan syndrome 8 (OMIM:615355, 25/33)
- TONSL (tonsoku like, DNA repair protein): SPONASTRIME dysplasia (ORPHA:93357, occasional); spondyloepimetaphyseal dysplasia, sponastrime type (OMIM:271510)
- IGF2 (insulin like growth factor 2): Silver-Russell syndrome 3 (OMIM:616489, 4/4); Silver-Russell syndrome due to an imprinting defect of 11p15 (ORPHA:231140, frequent); Silver-Russell syndrome due to 11p15 microduplication (ORPHA:231144, occasional); 1 more
- SNX14 (sorting nexin 14): Intellectual disability-coarse face-macrocephaly-cerebellar hypotrophy syndrome (ORPHA:397709, frequent); autosomal recessive spinocerebellar ataxia 20 (OMIM:616354)
- ZFX (zinc finger protein X-linked): intellectual developmental disorder, X-linked, syndromic 37 (OMIM:301118, 1/18)
- CDKN1C (cyclin dependent kinase inhibitor 1C): Silver-Russell syndrome due to a point mutation (ORPHA:397590, very frequent)
- APC (APC regulator of Wnt signaling pathway): 5q22 microdeletion syndrome (ORPHA:261584, frequent)
- MRAS (muscle RAS oncogene homolog): Noonan syndrome 11 (OMIM:618499, 1/1)
- SOX9 (SRY-box transcription factor 9): campomelic dysplasia (OMIM:114290, 3/5)
- H19 (H19 imprinted maternally expressed transcript): Silver-Russell syndrome due to an imprinting defect of 11p15 (ORPHA:231140, frequent); Silver-Russell syndrome due to 11p15 microduplication (ORPHA:231144, occasional)
- SPOUT1 (SPOUT domain containing methyltransferase 1): neurodevelopmental disorder with poor growth, seizures, and brain abnormalities (OMIM:621154, 1/1)
- DLK1 (delta like non-canonical Notch ligand 1): Temple syndrome due to paternal 14q32.2 microdeletion (ORPHA:254525, occasional)
- LBR (lamin B receptor): regressive spondylometaphyseal dysplasia (OMIM:618019, 1/2)
- LMNA (lamin A/C): Hutchinson-Gilford progeria syndrome (ORPHA:740, frequent)
- MED12 (mediator complex subunit 12): FG syndrome 1 (OMIM:305450, 7/9)
- FH (fumarate hydratase): fumaric aciduria (OMIM:606812)
- SATB2 (SATB homeobox 2): SATB2-associated syndrome due to a chromosomal rearrangement (ORPHA:251028, occasional)
- KDM6B (lysine demethylase 6B): neurodevelopmental disorder with coarse facies and mild distal skeletal abnormalities (OMIM:618505, 2/2)
- XYLT1 (xylosyltransferase 1): Desbuquois dysplasia 2 (OMIM:615777); XYLT1-CDG (ORPHA:370930, occasional)
- THRA (thyroid hormone receptor alpha): congenital nongoitrous hypothyroidism 6 (OMIM:614450)
- MAP2K2 (mitogen-activated protein kinase kinase 2): cardiofaciocutaneous syndrome 1 (OMIM:115150)
- IHH (Indian hedgehog signaling molecule): acrocapitofemoral dysplasia (OMIM:607778)
- NONO (non-POU domain containing octamer binding): intellectual developmental disorder, X-linked, syndromic 34 (OMIM:300967, 2/3); Macrocephaly-intellectual disability-left ventricular non compaction syndrome (ORPHA:466791, very frequent)
- LZTR1 (leucine zipper like post translational regulator 1): Noonan syndrome 10 (OMIM:616564, 4/7); Noonan syndrome 2 (OMIM:605275, 4/7)
- POLR1A (RNA polymerase I subunit A): leukodystrophy, hypomyelinating, 27 (OMIM:620675, 2/4)
- CEP120 (centrosomal protein 120): short-rib thoracic dysplasia 13 with or without polydactyly (OMIM:616300, 1/2)
- USP9X (ubiquitin specific peptidase 9 X-linked): intellectual developmental disorder, X-linked 99 (OMIM:300919, 1/5)
- USP7 (ubiquitin specific peptidase 7): Hao-Fountain syndrome due to 16p13.2 microdeletion (ORPHA:500055, occasional)
- OBSL1 (obscurin like cytoskeletal adaptor 1): 3M syndrome 2 (OMIM:612921)
- MITF (melanocyte inducing transcription factor): coloboma, osteopetrosis, microphthalmia, macrocephaly, albinism, and deafness (OMIM:617306, 1/2)
- CILK1 (ciliogenesis associated kinase 1): Cranioectodermal dysplasia 6 (OMIM:621337, 3/3)
- CCDC22 (CCC complex scaffolding subunit CCDC22): Ritscher-Schinzel syndrome 2 (OMIM:300963, 2/2)
- MEG3 (maternally expressed 3): Temple syndrome due to paternal 14q32.2 microdeletion (ORPHA:254525, occasional)
- AHDC1 (AT-hook DNA binding motif containing 1): AHDC1-related intellectual disability - obstructive sleep apnea - mild dysmorphism syndrome (OMIM:615829, 2/4)
- NF1 (neurofibromin 1): Watson syndrome (OMIM:193520)
- DOCK3 (dedicator of cytokinesis 3): neurodevelopmental disorder with impaired intellectual development, hypotonia, and ataxia (OMIM:618292, 1/2)
- AXIN1 (axin 1): craniometadiaphyseal osteosclerosis with hip dysplasia (OMIM:620558, 2/2)
- IFT81 (intraflagellar transport 81): short-rib thoracic dysplasia 19 with or without polydactyly (OMIM:617895, 2/2)
- SERPINH1 (serpin family H member 1): osteogenesis imperfecta type 10 (OMIM:613848, 1/1)
- TNFRSF11B (TNF receptor superfamily member 11b): juvenile Paget disease (OMIM:239000, 1/1)
- PTDSS1 (phosphatidylserine synthase 1): Lenz-Majewski hyperostotic dwarfism (OMIM:151050)
- CUL7 (cullin 7): 3M syndrome 1 (OMIM:273750, 2/2)
- DHCR24 (24-dehydrocholesterol reductase): desmosterolosis (OMIM:602398, 2/10)
- PCGF2 (polycomb group ring finger 2): turnpenny-fry syndrome (OMIM:618371)
- ACAN (aggrecan): Spondyloepimetaphyseal dysplasia, aggrecan type (ORPHA:171866, very frequent); spondyloepimetaphyseal dysplasia, aggrecan type (OMIM:612813, 3/3)
- POLR3A (RNA polymerase III subunit A): Wiedemann-Rautenstrauch syndrome (ORPHA:3455, very frequent)
- MAP2K1 (mitogen-activated protein kinase kinase 1): cardiofaciocutaneous syndrome 1 (OMIM:115150)
- HMGA2 (high mobility group AT-hook 2): Silver-Russell syndrome 5 (OMIM:618908, 2/2); Silver-Russell syndrome due to a point mutation (ORPHA:397590, very frequent)
- KRAS (KRas proto-oncogene, GTPase): cardiofaciocutaneous syndrome 1 (OMIM:115150); Noonan syndrome 3 (OMIM:609942, 6/7)
- SHOC2 (SHOC2 leucine rich repeat scaffold protein): Noonan syndrome-like disorder with loose anagen hair 1 (OMIM:607721, 8/8)
- RTL1 (retrotransposon Gag like 1): Temple syndrome due to paternal 14q32.2 microdeletion (ORPHA:254525, occasional)
- KICS2 (KICSTOR subunit 2): autosomal recessive intellectual developmental disorder 83 (OMIM:621100, 1/1)
- PPP1CB (protein phosphatase 1 catalytic subunit beta): Noonan syndrome-like disorder with loose anagen hair 2 (OMIM:617506, 3/4)
- POP1 (POP1 ribonuclease P/MRP subunit): anauxetic dysplasia 2 (OMIM:617396, occasional)
- POLE (DNA polymerase epsilon, catalytic subunit): facial dysmorphism-immunodeficiency-livedo-short stature syndrome (OMIM:615139); intrauterine growth retardation, metaphyseal dysplasia, adrenal hypoplasia congenita, genital anomalies, and immunodeficiency (OMIM:618336, 1/15)
- RNU5B-1 (RNA, U5B small nuclear 1): neurodevelopmental disorder with seizures and joint laxity (OMIM:621302, 1/1)
- FGD1 (FYVE, RhoGEF and PH domain containing 1): Aarskog-Scott syndrome, X-linked (OMIM:305400, 2/3)
- INPPL1 (inositol polyphosphate phosphatase like 1): opsismodysplasia (OMIM:258480, 3/8)
- GRB10 (growth factor receptor bound protein 10): Silver-Russell syndrome due to maternal uniparental disomy of chromosome 7 (ORPHA:96182, frequent)
- LAMA5 (laminin subunit alpha 5): bent bone dysplasia syndrome 2 (OMIM:620076, 2/3)
- ZMPSTE24 (zinc metallopeptidase STE24): Hutchinson-Gilford progeria syndrome (ORPHA:740, frequent)
- ACER3 (alkaline ceramidase 3): alkaline ceramidase 3 deficiency (OMIM:617762, 2/2)
- BGN (biglycan): Meester-Loeys syndrome (OMIM:300989, 3/3)
- EIF4A2 (eukaryotic translation initiation factor 4A2): neurodevelopmental disorder with hypotonia and speech delay, with or without seizures (OMIM:620455, 1/1)
- DPH2 (diphthamide biosynthesis 2): Craniofacial dysplasia-short stature-ectodermal anomalies-intellectual disability syndrome (ORPHA:459061, occasional)
- CUL4B (cullin 4B): intellectual developmental disorder, X-linked, syndromic, Cabezas type (OMIM:300354)
- DPH1 (diphthamide biosynthesis 1): Craniofacial dysplasia-short stature-ectodermal anomalies-intellectual disability syndrome (ORPHA:459061, occasional)

Identifier: HP:0004482
Synonyms: Disproportionately large head; Macrocephaly, relative; Relatively large head
Parent terms: is a Macrocephaly
